# protein N-acyltransferase activity

Organism: Mus musculus
Source: Gene Ontology annotations
Aspect: molecular function
Evidence codes: ISO sequence orthology

Catalysis of the reaction: an acyl-CoA + L-lysyl-[protein] = N6-acyl-L-lysyl-[protein] + CoA + H+.

Genes annotated directly (1):
- Kat2a (K(lysine) acetyltransferase 2A): enables, ISO

Further genes annotated to more specific terms (58):
Brpf3, Naa10, Nat8f1, Kat6a, Cdyl, Taf1, Nat9, Txnl4a, Med24, Ep300, Jade1, Nat8f2, Clock, Nat8f4, Taf10, Nat8, Gtf3c4, Kat14, Brpf1, Crebbp, Esco2, Mettl8, Kat5, Naa60, Ncoa1,
Bloc1s1, Kat6b, Naa20, Atat1, Nat8f3, Oga, Naa11, Meaf6, Hat1, Abhd14b, Ing4, Gtf2b, Nat8f5, Esco1, Jade2, Kat2b, Naa30, Tada2a, Nat8f7, Brd1, Naa50, Brca2, Kat7, Kat8, Atf2,
Ncoa3, Ing3, Naa80, Naa40, Phf10, Mcm3ap, Taf9, Usp22

Identifier: GO:0140186
Synonyms: protein acyltransferase activity
Parent terms: is a acyltransferase activity, transferring groups other than amino-acyl groups; is a catalytic activity, acting on a protein
Child terms with annotated genes: protein N-acetyltransferase activity (59)
